# immunoglobulin receptor binding (GO:0034987)

Organism: Mus musculus
Source: miEAA, GO Annotations indirect mature

microRNAs (3):
mmu-miR-129-5p mmu-miR-3076-5p mmu-miR-335-5p
